# intermediate stratum of p3ZL

Organism: Mus musculus (genes given as human orthologs)
Source: Harmonizome dataset Allen Brain Atlas Adult Mouse Brain Tissue Gene Expression Profiles
Set type: tissue
Association: gene-tissue associations by differential expression of gene across tissues
Measurement: gene expression by in situ hybridization

High expression (200):
OR6A2, PCDHA1, BMPER, SENP8, VSIG8, HCRT, TIPRL, OXNAD1, TEX56P, TERB1, GPX1, ADCY10, WFDC5, LAMP2, SWSAP1, LANCL3, MYADML2, SLC22A15, ANKMY1, DPT, CEND1, CDC6, THEMIS, USP44, PCDH9,
HAS2, FHDC1, BACH2, FREY1, SHD, LSM12, RPL27, MEIOB, HSD17B1, RABGAP1L, GEMIN6, PCDHB3, KHDC4, SQSTM1, GPR82, PEAK1, GJB3, GJC1, CBX4, FIGN, PMCH, PPP2R5E, GLRX2, COX7A1, ADARB2,
IQCK, ABHD12B, CRYBG1, ICE2, GRK1, CASP16P, COX7A2L, QRFPR, PTPN7, CLDND2, C6orf15, CSRP1, TAB3, ODAPH, ANKLE1, OR1N2, CETN2, LRRC38, NKAIN2, ZNF189, SDF2L1, ADRA2A, ZNF143, TP63, CENPC,
IRF6, PINX1, C3AR1, CLK3, SAMD5, APC, SOCS6, S100A13, OR10V1, CAND1, SLC35E2B, RRAD, PEG3, CORO2A, ERO1B, EXTL3, PPARD, ARL5C, EIF2B3, SEMA4D, PRSS37, WFDC9, CCDC60, CHD9, SPTLC2,
C19orf38, LIG4, GBE1, LEF1, PLEC, EIF4A2, RIPPLY2, TLN2, FRYL, HTRA4, SECISBP2L, REG4, TRDMT1, FBXO48, SAP18, SLC45A1, OR51F2, SCUBE2, PTF1A, VASH2, DYNC1H1, TOPBP1, ALX4, ZP3, RAMP3,
RAD51D, TRAPPC3L, ABCA9, PRSS41, CETN1, FRMD8, GARRE1, BPGM, XPA, MYLK4, AZI2, TNNT1, TBC1D22A, RNASE9, ALPI, S100G, FBXO22, ANKRD22, STARD6, WNT3A, IRAK4, TRMT10C, PTH1R, KRT31, VMO1,
GSS, ADGRF5, ISL1, PPP1R14A, SYT9, KCNS3, ARHGAP24, TACC3, SYDE1, NARF, SH3D19, WDR86, BRI3BP, LRTM2, SACK1E, RETREG1, SV2A, ENAH, IAH1, TM7SF2, ST6GALNAC1, ADAMTS19, COCH, RILP, BICDL2,
CNTLN, UCN3, GART, HACD4, GLIPR2, ATXN10, AKR1C4, CDC42EP2, RAB37, AFAP1, SLC9B2, MYO6, CDC25C, FPR2, BHLHE23, RAPGEF6, VANGL1, PLEKHG1, IL18R1, MIS12, RAD54L2, CRYBB3, RAB38, ATG4A, DDAH1

Low expression (207):
ZNF667, NUFIP1, DUOXA2, AHSG, XTBD1, A1CF, LYSMD3, CYP26A1, FSCN3, TLR8, GTF2A2, KDM8, TMTC3, LEP, ATP10B, OR6B1, CCDC63, C1QTNF9B, LAMA3, PGC, MAP4K1, C11orf86, ADAM18, KCNQ4, KRT32,
HSD3B1, TMEM221, TIMD4, PCDHGB1, TAGLN2, CASP8, BTK, GLYCTK, RNF212, BLZF1, TNFRSF11B, OR10W1, MEOX1, CYP3A7, TMPRSS12, ITGBL1, PIN1, WFIKKN1, WSCD2, CTSK, ACKR4, RNF213, MESP1, VPS36, ZNF780B,
PRSS12, RABL3, ASB5, STAG1, SMURF2, H3C15, RPA3, IZUMO1, PKD1L3, COG4, SLAMF9, SFRP1, TAP2, PGGHG, GASK1B, DDR2, MMD2, TTC9B, CDKL4, COMMD1, B3GALT4, PSMD12, LAYN, PRPF40B, C12orf42,
TMEM117, PHIP, DCBLD1, TERF2, TBC1D8B, TRAM2, ING5, GPX7, SLC6A14, CNOT4, USB1, ERCC6L, RAG2, CEP20, GFPT2, LPAR5, HLTF, HIPK3, CEP72, SLC17A2, ATAD2, PADI1, CATSPER1, PPP4R3B, CRIPT,
GTSF1L, MMP11, PCDHAC1, ZFP82, LSM2, PLK5, TAS2R41, SLC25A24, CD7, TMEM255B, KRT39, PPP1R14D, NFYA, EPB41L5, RSPO2, SOX5, BTBD16, CFLAR, GARIN5A, SUSD4, TMCO4, NAF1, VPS26B, STMND1, TRIM10,
LEO1, PPM1D, LRRC14B, IGSF21, RNF144A, PTPRU, NUBP2, FXYD1, NUDCD2, ESS2, DPP3, NEURL1, IL24, FAAP24, GDF9, TUBD1, GRXCR2, C8G, PRR23A, TRMT6, CD96, SMAD3, ETFB, KANSL1L, AGRP,
KRCC1, ARL5B, IL1R2, SLC35D4, DPM2, CTDSPL, PTBP3, HYAL2, GIPC2, PER3, MZF1, PPIE, RFX3, TAAR2, CNKSR2, RNF40, ACAD10, PLSCR1, DEGS2, STAP2, ATM, LYPLAL1, TATDN3, METTL18, HPS4,
TMEM101, ANTXR1, GATA4, GPR87, LHX4, EBF1, NAA15, EXOC5, DENND3, KDM2B, PCBD2, IKZF4, ACSM4, CXCR2, HEMGN, SCAMP4, AOX1, CPA1, LZTFL1, DND1, FDXACB1, CLN8, CHST15, CFAP206, MPL,
MRGPRX2, PKIB, NSMCE1, SLC2A2, MATCAP1, PIK3C2A, BRCC3
